Organism: Homo sapiens
Source: Enrichr library DisGeNET
Set type: genes associated with a disease
Resource: https://www.disgenet.org

Genes (51):
BCAM, BGN, CCL2, CCL22, CCL3, CCN2, CCR2, CCR5, CCR6, CD28, CD68, COL4A3, DCN, DDR1, EGFR, F2R, F3, FCGR2A, FCGR3A, FCGR3B, FN1, FOS, FOSB, IFNG, IGAN1,
IL17A, IL1A, IL1B, JAK3, JUN, JUNB, JUND, KRT20, MMP12, MMP3, MMP9, MPO, MS4A1, MTOR, PDGFD, PRTN3, RPS19, SERPINE1, SPP1, TAGLN, TGFB1, TNF, TNFRSF1B, TNFRSF6B, VEGFA,
WG

Gene list: Idiopathic crescentic glomerulonephritis
